Organism: Homo sapiens
Source: ChEA3 tissue library, lymphatic
Content: genes co-expressed with the factor in samples of this tissue

Co-expressed genes (300):
CGA, LELP1, DKK4, KRT16P1, HAPLN4, ALB, KRT16P3, KRT16P2, FETUB, PAPPA2, CYP17A1, TM6SF2, AFP, OPRPN, MUC6, RP11-35N6.6, SERPINC1, NKX1-2, AC010091.1, SLCO1B3, F13B, UGT2B10, RTP3, CLDN15, UGT1A9,
NKX2-2, MASP1, AKR1B10, KNG1, C3orf85, TTR, P2RX2, AHSG, UGT1A3, ANXA10, PON3, PFN1P11, SAA4, DAO, LECT2, ASB17, AZGP1, PFKFB1, RP11-404G16.2, DDX43P3, F11, MTTP, GSTA1, HGFAC, SLCO1C1,
PON1, GALNT9, SLC10A1, KCNC2, ADH1A, APOH, TFR2, AKAIN1, GPRC5C, KLKB1, MAGEA1, PRR9, TM4SF5, AKR1C4, CCL16, CYP8B1, TDO2, GDF15, SLC6A11, CPB2, AKR1B10P1, AFM, AOC4P, VIL1, PPP1R3G,
ARID3C, UNC5D, FGL1, ADH1C, RBP4, APOC3, RP11-618I10.2, GABRA5, GAMT, UGT2B15, ADH4, SERPINA4, GLYAT, F9, SLC1A2, FOXA3, CES2, PLG, RP11-618I10.1, F2, ITIH1, MLXIPL, KRT17P4, SLC6A13, PIPOX,
GYS2, FAM47E-STBD1, ANGPTL3, FMO5, APOA1, APOC4, UGT2B11, DCXR, CCL15, FTCD, CHST13, AC007326.12, PRODH2, AADAC, PKLR, ANGPTL8, LINC03041, AZGP1P1, ACOX2, FMO3, ANG, AZGP1P2, CYP4A22, KCNU1, AC005077.14,
RPL39P, UGT1A4, APOA5, SLC38A3, TF, RP11-299H22.4, SLC51A, TAFA5, PEPD, RP11-132A1.6, SYT9, RP11-134C1.1, TAT, SLC17A3, NRTN, RP11-468N14.3, F7, NR0B2, CLDN14, SLC17A4, USH1C, RP11-545J16.1, GMDS, G6PC1, GBA3,
AC007325.4, SHD, C8G, DMRTA1, ASGR1, GSTA7P, PROC, SRD5A2, SLC2A2, SCCPDH, AMBP, GLTPD2, AS3MT, UGT2B4, VENTXP3, SLCO1B1, PAK3, CHAC1, BAAT, A1BG, RP11-740C1.2, SLC22A10, SLC67A1, BDKRB2, SLC27A5,
ECHS1, KCNE4, HABP2, PDX1, CYP4F11, SERPINA11, TRIM55, CNTFR, SLC17A1, C9orf57, CHST8, ABCG5, TRIM15, AC007326.9, CLRN3, SYT10, EHHADH, MUC5B, GPR37, AC009963.3, AP000445.1, NAT8, HRG, MPND, TM7SF2,
FAM133A, RP11-405A12.1, OCA2, RP11-299H22.3, SLC25A15, CYP4A11, F5, APOF, MYOM2, ATF5, CCND2P1, HPN, SPINK14, REEP6, ZFPM1, SLC25A6P5, PCK2, CFHR4, SLC22A1, OTC, RP11-485O14.1, DGCR5, HGD, CYP4F2, APOA2,
STBD1, RP11-248E9.7, TM4SF4, COL5A3, UGT2A3, RAB17, RNF128, RPL7P60, RP11-404P21.9, C6, ACMSD, TTPA, C4BPB, LYPD1, HNF4G, ITIH2, CYP4F12, STAP2, ZNF444P1, SMOC1, MEP1B, ETNPPL, RP11-255M6.1, CYP4F3, CAMSAP3,
A1CF, AC007064.29, CES5A, GLYCTK, F12, APOC4-APOC2, OSGIN1, RP11-404P21.8, PLA2G12B, GATA4, TSPAN8, AGR2, CRCP, C3P1, CHRDL2, PGLYRP2, OTOG, UPB1, TSKU, KCNJ8, DCDC2, BDKRB1, CAPZA3, SYTL5, EVA1A,
MT1G, CCT8P1, GUCA2B, SNX2P2, ORM2, AKR7A3, SLC25A10, TRAPPC9, AGA, RPL39P40, UGT3A1, CYP3A5, AC005336.4, GC, SLC6A12, RGN, PAH, ETV4, RP11-125O5.2, FXYD2, MTND4P19, ADHFE1, ATP2B2, SOWAHA, UBXN10

Transcription factor: NR1I2 (nuclear receptor subfamily 1 group I member 2)
